# spermatogenic failure 36

Organism: Mus musculus
Source: Alliance of Genome Resources disease annotations
Evidence codes: IEA electronic annotation

A spermatogenic failure characterized by spermatozoa showing anomalies of the head, acrosome, and nucleus of the sperm resulting in reduced fertility that has material basis in heterozygous mutation in the PPP2R3C gene on chromosome 14q13.2.

Associated genes (1):
- Ppp2r3c (protein phosphatase 2, regulatory subunit B'', gamma): implicated via orthology, IEA based on PPP2R3C (Hsa)

Identifier: DOID:0111921
Synonyms: SPGF36
Parent terms: is a autosomal dominant disease; is a spermatogenic failure
